Gene set: LINC00346
Species: Homo sapiens
Database: Enrichr library lncHUB lncRNA Co-Expression
Set type: genes whose expression correlates most with the named gene across public RNA-seq samples
Resource: https://amp.pharm.mssm.edu/lnchub/

Genes (100):
AGBL1, KLHL41, SNX7, C10orf71, DUSP13B, UCP3, EHBP1L1, RPL3L, P4HA2, MYH6, MB, ICMT, DUSP29, MYH2, NRAP, CSRP3, SMTNL1, STAC3, CD276, C4orf54, FBXO40, PLOD1, MYH7, MYBPC2, LRRC30,
CD109, ADAM12, ITGB1, MYOZ1, MMP14, ANXA2, P3H1, KIF4A, SMPX, TPM4, KIF4B, TCAP, TNNT1, FHL3, CMYA5, COL5A1, MYL2, BMP1, MSANTD3, CAVIN4, TXLNB, CASQ1, MYOZ3, NEB, KCNA7,
PRKAG3, KLHL40, TMOD4, LMOD3, TUBB6, MEAK7, FAM114A1, ATP2A1, KBTBD13, MYPN, MYOT, YIPF7, MYF6, AMPD1, SERPINH1, CKM, MYOZ2, COX6A2, LMNA, PANX1, ING1, TTN, TNNT3, PPP1R3A, TRIM54,
TNNC1, GPR180, LGALS1, ENO3, MYH13, STRIT1, ANKRD39, LMOD2, ANKRD23, XIRP1, SLN, MYL1, COLGALT1, TRDN, CALU, MYO18B, CACNA1S, TNNI2, ACTA1, LDB3, DIAPH3, ACOT9, ACTN2, DHRS7C, XIRP2
